Organism: Homo sapiens
Source: miEAA, miRPathDB GO Biological process mature

microRNAs (3):
hsa-miR-148a-3p, hsa-miR-155-5p, hsa-miR-22-3p

microRNA set: cell projection assembly
